microRNA set: GO0005978 glycogen biosynthetic process
Species: Homo sapiens
Database: miEAA, miRWalk GO mature

microRNAs (41):
hsa-miR-484, hsa-miR-34a-5p, hsa-miR-125b-5p, hsa-miR-215-5p, hsa-miR-122-5p, hsa-miR-26b-5p, hsa-miR-451a, hsa-miR-744-5p, hsa-miR-375-3p, hsa-miR-149-5p, hsa-miR-155-5p, hsa-miR-1296-5p, hsa-miR-106b-5p, hsa-miR-302d-3p, hsa-miR-192-5p, hsa-miR-302b-3p, hsa-miR-302a-3p, hsa-miR-193b-3p, hsa-miR-191-5p, hsa-miR-30a-5p, hsa-miR-21-5p, hsa-miR-615-3p, hsa-let-7b-5p, hsa-miR-138-5p, hsa-miR-149-3p,
hsa-miR-24-3p, hsa-miR-124-3p, hsa-miR-302c-3p, hsa-miR-877-3p, hsa-miR-15a-5p, hsa-miR-455-3p, hsa-miR-143-3p, hsa-miR-708-5p, hsa-miR-16-5p, hsa-miR-185-5p, hsa-miR-32-5p, hsa-miR-423-3p, hsa-miR-1-3p, hsa-miR-184, hsa-miR-335-5p, hsa-miR-31-5p
